# response to organonitrogen compound

Organism: Homo sapiens
Source: Harmonizome dataset GO Biological Process Annotations 2023
Set type: biological process
Association: gene-biological process associations from curated gene annotations
Measurement: association by literature curation

Any process that results in a change in state or activity of a cell or an organism (in terms of movement, secretion, enzyme production, gene expression, etc.) as a result of an organonitrogen stimulus. An organonitrogen compound is formally a compound containing at least one carbon-nitrogen bond. (Gene Ontology, GO_0010243)

Genes (48):
ADA, ADORA1, ADORA2A, ATF1, ATF6, BRSK2, CCDC47, CHRNA3, CHRNA7, CHRNB2, CLU, CREB1, DERL1, DNAJB12, DRD2, DRD3, DRD4, ERLEC1, GLRA2, GLRA3, GPIHBP1, GPRC6A, HLCS, IL6, INAVA,
IRAK3, IRF5, KAT7, KYNU, MARCHF6, MEAK7, MRGPRX1, MTOR, NR1H4, PRKN, RCAN3, RHBDD1, RNF139, RNF185, RNF5, RRAGC, SEL1L, SEL1L2, SYVN1, TRPV1, UBXN6, VCP, XBP1

Link: http://amigo.geneontology.org/amigo/term/GO_0010243
